Gene list: Immune Reconstitution Inflammatory Syndrome
Species: Homo sapiens
Database: Harmonizome dataset DisGeNET Gene-Disease Associations
Link: https://www.disgenet.org/browser/0/1/0/C1619738
Set type: disease
Association: gene-disease associations curated from genetic association studies
Measurement: genetic association by data aggregation from genome-wide association and other genetic association studies

Genes (33):
IL12B, RHOF, SLC11A1, RNF34, VDR, IL1A, LAMC2, FCGR3A, FCGR3B, IL7, CASP1, DCLRE1C, IFNG, TNFRSF8, CXCR3, CXCL8, UTS2R, CSF2, CD14, IL1B, IL18, LGALS9, CCR6, CRP, IL23R,
TREM1, BRCA1, CXCL10, CCL5, IL18R1, TNF, ACTG1, IL10
